Organism: Homo sapiens
Source: Enrichr library DisGeNET
Set type: genes associated with a disease
Resource: https://www.disgenet.org

Genes (11):
ARX, KCNJ1, POMK, PSMB8, PIK3R2, ATR, CASK, PIGV, KCNJ6, B3GAT3, CHST3

Set: Increased size of palpebral fissures
